Relations of Homo sapiens ADGRA3 in curated interaction databases, through Pathway Commons

ADGRA3 interacts with ADRA1A (IntAct/BioGRID) [PMID 28298427]; BIN1 (IntAct) [PMID 31413325]; BIRC3 (BioGRID) [PMID 30948266]; BRICD5 (BioGRID) [PMID 33961781]; BTNL2 (BioGRID) [PMID 33961781]; CLEC2B (BioGRID) [PMID 33961781]; CLEC4A (BioGRID) [PMID 33961781]; DLG1 (IntAct) [PMID 15021905, 24550280]; FBXO2 (BioGRID) [PMID 33961781]; HRH1 (IntAct/BioGRID) [PMID 28298427]; LGALS1 (BioGRID) [PMID 33961781]; RYK (IntAct/BioGRID) [PMID 21875946, 33961781, 35384245]; SFTPC (BioGRID) [PMID 33961781]; TGOLN2 (BioGRID) [PMID 35696571]; TMEM106A (BioGRID) [PMID 33961781]; TNIP1 (BioGRID) [PMID 36898370]; TRIM25 (BioGRID) [PMID 29117863]; VIRMA (BioGRID) [PMID 29507755].